hsa-miR-154
Homo sapiens, Harmonizome dataset TargetScan Predicted Nonconserved microRNA Targets

Link: http://www.targetscan.org/cgi-bin/targetscan/vert_70/targetscan.cgi?mirg=hsa-miR-154
Set type: microRNA
Association: target gene-microRNA associations predicted using nonconserved miRNA seed sequences
Measurement: association by computational motif search

Genes (269):
CBS, IFIT2, TMX1, SLC5A12, DMGDH, PLA2R1, SULT1E1, DEFB118, SRPK1, HECTD2, PIWIL1, GCOM1, ASPH, LIN9, CENPQ, ADAM18, PCNA, GPALPP1, BCAP29, VPS4B, RAG2, PPFIBP1, SEC24B, LRRC32, UBE2D1,
PCDH15, VSIG1, XPO7, RPL27A, OTUD6B, ZCCHC7, ZNF287, LHFPL5, TRIM5, F11, WBP2NL, CYTIP, NCEH1, KRT26, LRRC1, LZIC, CISD3, GUF1, LYVE1, GATM, TMEM237, C5orf47, ARHGEF38, BANK1, PTPRJ,
ZNF8, RHEBL1, CNGA2, SOS2, MPC2, CEP164, CTBP2, ANTXR1, NPTN, PDE11A, PLG, TMEM100, PLGLB2, PLGLB1, ARID4A, RET, BORA, NOS3, DEFB106A, KLHL12, CFAP300, DEFB106B, DKK2, AKT3, HYLS1,
MS4A14, TDP1, KDELR3, MYPN, CALB1, TMEM65, ATG2B, SCN7A, ARMC8, PCDH17, STAR, KCTD9, RNF138, AGMO, RLIG1, GABRR1, ATP1B4, HSD17B13, LGI2, PPARA, GDPD1, TSPYL1, SYNPO2, SHROOM3, ZMYM1,
KATNBL1, RBIS, MED1, STK32B, QTMAN, ATP7B, HPGDS, SLC36A2, SATB1, RHOBTB3, HEY1, CEP76, GLYATL3, PNRC2, SFMBT1, GABRG2, TENT2, SIM2, RFC5, ANGPTL2, SLC46A2, MTRNR2L1, EMC2, SPCS2, CD177,
GOLT1B, CSNK1A1, MINDY2, RHOT1, TMEM67, DCAF6, CHST9, MROH9, NPY2R, ARSJ, CLDN22, HMCN1, ZNF532, ZNF90, CPLANE1, GALNT7, DISC1, NAP1L1, XRRA1, TSNAX, APOBEC3F, RAG1, SGO2, PPP1CC, HSF2BP,
RNF6, CHTOP, RASSF10, RPP38-DT, RBM7, ZNHIT6, NRXN3, CCDC149, LINC02872, MTMR6, S100G, PLAGL1, TAX1BP1, TMPRSS11D, HYCC1, VPS29, TADA1, ZDHHC21, ZNF135, CBL, BIVM, DCP2, ZBTB1, SPATA13, ADCY5,
ZNF483, NT5E, SOWAHA, DNASE2B, PTBP3, F2R, YME1L1, PATE3, SACM1L, MRO, XPNPEP2, NXT2, GBP5, SPP1, RPP30, CEACAM7, ANKRD6, DYNAP, LPAR4, ESRP1, TMEM255A, SLC39A8, GCM2, RAB27A, SF3B1,
ESM1, ZNF599, TCEAL9, PATE1, RTL4, MTMR2, ANGPTL3, TOR1B, EMC1, EIF2AK3, DAPP1, HPGD, TRAM1, B3GLCT, HAPLN2, RAB23, BTC, ZNF596, ZNF776, RUFY3, ZNF354A, TUSC1, ZNF709, POR, ECM2,
CYP1B1, FBLN7, HNRNPH1, FAM149B1, LOC100505549, TUSC3, NAPEPLD, DGKB, ARL5B, CEP126, SLC1A2, TRIQK, DCN, C2CD4A, PCGF6, FRMD4B, PLAA, NOLC1, LRRFIP1, GLDN, ADH5, PRKCA, TRAF6, HMGXB3, TMEM106B,
TPH2, TMPRSS15, PIGA, MAP4K4, BRAP, CMKLR2, TSPYL4, TNFSF10, SEC24D, MARCHF7, OLFML1, OVOL1, ZDHHC6, CPNE8, IREB2, ZNF33A, GJA3, MYLK, BET1L
